Organism: Homo sapiens
Source: Harmonizome dataset COMPARTMENTS Curated Protein Localization Evidence Scores
Set type: cellular component
Association: protein-cellular component associations by integrating evidence from manual literature curation
Measurement: association by literature curation

Genes (253):
KCNJ16, KCNS1, CHRFAM7A, KCNMB3, KCNMB2, KCNMB4, SNAP25, SCNN1G, CHRNA3, CHRNA2, CHRNA7, CACNB4, CACNA2D1, CACNG8, CACNG3, CACNG6, CACNG7, CACNA1S, CHRNB2, CHRNB4, KCNIP2, CACNB3, KCNMA1, LRRC8A, SCNN1B,
TRPC5, PKD2L1, CACNA1F, PKD1L1, SCNN1A, TRPC4, SCN4B, LRRC26, CHRNA4, CACNA1C, SCN2B, CACNA1D, CHRNB3, MICU2, MICU1, CHRNB1, SCN8A, KCNB2, CNTNAP2, SCN10A, CATSPER4, RYR2, CACNA2D4, KCNH4, KCNH1,
KCNH2, CHRND, CATSPERD, CATSPER3, CATSPER2, AKAP9, CATSPER1, SCN2A, KCNG2, CACNA1G, KCNJ3, SCN5A, AKAP6, CACNA1B, CACNA1E, ASPH, ABCC9, ABCC8, CHRNE, PDE4D, KCNJ5, CACNG1, KCNJ2, KCNC4, MCU,
KCNE2, KCNE1, KCNE5, KCNJ8, KCNJ4, CACNB2, KCNJ6, CACNB1, KCNJ1, CACNA1H, HCN2, KCNA6, KCNC1, CATSPERG, KCNK6, MCUB, CHRNA5, KCND3, CHRNA6, HSPA2, KCNQ5, KCNK1, PRKACA, ANO6, CATSPERB,
KCNN1, KCNQ2, SCN1B, KCNJ14, KCNJ11, FKBP1B, CASQ2, KCNQ1, SCN3B, CACNG2, KCNA4, KCNA5, KCNA2, KCNC3, KCNQ3, KCNA1, PTPA, KCNA3, BEST4, GABRA4, GABRA5, KCNT2, BEST1, GABRR3, GABRA6,
GABRR1, GABRR2, GABRA1, ANO2, SLC26A6, CHRNA1, CLCC1, ANO1, GABRD, GLRB, KCNN4, GABRA2, GABRA3, KCNT1, CFTR, BEST3, KCNU1, TTYH1, TTYH2, FXYD1, FXYD3, TTYH3, GABRQ, GABRP, GABRE,
GLRA1, STXBP5, GABRG1, GABRG2, GABRG3, CLCNKB, CLCNKA, ATP2A1, CLCN2, GABRB2, GLRA2, GLRA4, BEST2, CLIC6, CLIC4, CLIC5, CLIC2, CLCN1, CLIC1, GLRA3, GABRB1, GABRB3, CLIC3, KCND1, SCN7A,
KCND2, CACNG4, PPM1A, KCNG4, KCNQ4, KCNG3, SCN4A, KCNG1, CHRNG, KCNB1, TRDN, KCNK2, CHRNA9, CNTN2, CNGB1, KCNF1, SCN11A, CNTNAP1, CAMK2D, KCNS2, CACNA2D2, KCNS3, KCNC2, SCN3A, KCNIP1,
KCNV1, KCNV2, KCNA7, CACNA1A, CACNA1I, CATSPERE, SCN1A, SCN9A, KCNA10, KCNMB1, GRIN3A, GRIN2B, GRIN2A, GRIN1, GRIA4, GRIA1, GRIN3B, CACNG5, CNIH3, GRIA2, CNIH2, GRIA3, PTK2B, GRIK3, GRIK2,
GRIK1, DLG4, GRIK4, GRIK5, GRIN2C, GRIN2D, OLFM3, NETO1, NETO2, NLGN1, ABHD6, OLFM2, OLFM1, CPT1C, SHANK1, SACM1L, EPS8, LRRTM4, DLG3, ABHD12, VWC2, PORCN, SHISA6, SHISA9, VWC2L,
NRN1, GRID1, GRID2

Set: ion channel complex
A protein complex that spans a membrane and forms a water-filled channel across the phospholipid bilayer allowing selective ion transport down its electrochemical gradient. (Gene Ontology, GO_0034702)
